Organism: Homo sapiens
Source: DSigDB
Evidence: Therapeutic Target Database

Antagonist (3):
RYR1, RYR2, RYR3

Inhibitor (1):
SCN10A

Drug s (1):
SCN10A

Compound: tetracaine
